Gene set: PMC7605554-media-2.xlsx-DEGs Specific For Each Wave-Late Down CD4 Specific
Species: Homo sapiens
Database: Enrichr library Rummagene signatures
Study: PMC7605554
Set type: gene sets mined from supplementary tables of open-access papers
Resource: https://rummagene.com/

Labelled down (217):
AACS, ABCC1, ACTG2, ADAMTS3, ADARB1, AHI1, AHR, AHRR, AHSP, AMOTL1, ANKRD35, AOPEP, AQP9, ASXL2, ATM, ATP12A, ATP1B1, ATP8B1, B3GALNT1, B3GNT5, BAIAP2L1, BCL2, CABLES1, CASTOR1, CAV1,
CCDC136, CCDC88C, CCL22, CCNI, CCR6, CCR8, CD160, CD276, CD80, CD83, CDK14, CH25H, CHRNA6, CIBAR1, CLEC11A, CNN3, COCH, COLQ, CPA5, CREBBP, CSF2, CTSH, CYP1A1, CYP1B1, DENND11,
DEPP1, DNAJC5B, DOK5, DPYD, DUSP10, EBI3, ENPEP, EPHX2, ERCC6, ETS2, EXOC3, FAM110A, FAM13B, FAM193B, FAM81A, FBP1, FBXO15, FHOD1, FLT3LG, FNBP1, FOXN3, FOXP1, GADD45G, GATAD1, GJB2,
GORASP1, GUCY1A1, GUCY1B1, HES6, HEY1, HHAT, HLA-DQA1, HLA-DQA2, HNF1B, HNRNPA0, HOMER2, HS3ST1, HTR2B, ID2, IKZF2, IL13, IL1A, IL33R, IL4, IL6R, IRF1, KIFC2, KLHL13, KLHL42, KRT7,
LIMA1, LMCD1, LRRC32, MAD1L1, MANSC1, MAP7, ME3, MEF2C, MEOX1, MEST, METRN, MS4A6A, MS4A6E, MYO1E, MYO3B, MZF1, NCALD, NEBL, NEK6, NFKBIZ, NINJ2, NOP53, NPTX1, NTRK2, OXCT2,
PABPC1, PABPC3, PAQR8, PCED1A, PCSK5, PDE3B, PDE7B, PHLDA2, PHLPP1, PIP5K1B, PKD1L3, PLCL1, PLEKHG1, PMCH, PMCHL1, PMCHL2, PPFIBP1, PSTPIP2, PTGER2, PTGIR, PTP4A3, PTPN20, PTPRK, PTPRN2, RANBP2,
RASA3, RASSF4, RCAN1, RETREG2, RHOU, RIMKLB, RIPK2, RLBP1, RPL13A, S1PR3, SAMSN1, SESN1, SHISA9, SLC16A14, SLC1A4, SLC35E2A, SLC35E2B, SLC40A1, SLC9A7, SLCO3A1, SMAD7, SNRK, SOCS2, SOS1, SPECC1,
SPINT2, SPP1, SPRY1, STAT5A, TAC1, TBC1D30, TEF, TESK2, TESMIN, TIPE3, TLE4, TLR5, TMEM200A, TMEM63A, TNC, TNFRSF4, TNFSF12, TNFSF12-TNFSF13, TNFSF15, TNFSF4, TNRC6B, TOX, TP53INP2, TPST1, TRAPPC6A,
TSC2, TSPYL2, UBD, UGCG, VEGFB, WHAMM, WWC1, XCL1, XCL2, ZC3H6, ZCCHC12, ZCCHC18, ZFP14, ZNF318, ZNF395, ZNF746, ZXDC
